MACIR (Homo sapiens): relations recorded in curated interaction databases

MACIR interacts with AVPI1 (BioGRID) [PMID 33961781]; ELAVL1 (BioGRID) [PMID 19322201]; EXOSC8 (IntAct/BioGRID) [PMID 32296183]; FIRRM (IntAct/BioGRID) [PMID 26496610]; IPO5 (BioGRID) [PMID 33961781, 35271311]; KAT5 (IntAct) [PMID 32814053]; KIF20A (BioGRID) [PMID 31586073]; LMO3 (IntAct) [PMID 32814053]; LRRC57 (IntAct/BioGRID) [PMID 28514442, 33961781]; MAPK7 (IntAct/BioGRID) [PMID 21988832]; MDFI (IntAct/BioGRID) [PMID 19060904]; NUSAP1 (IntAct/BioGRID) [PMID 26186194, 28514442, 33961781]; PALD1 (BioGRID) [PMID 33961781]; PNMA1 (IntAct/BioGRID) [PMID 25416956]; PRKACA (BioGRID) [PMID 33957083]; RSPRY1 (IntAct/BioGRID) [PMID 28514442, 33961781]; SETDB1 (IntAct) [PMID 32814053]; SLA2 (BioGRID) [PMID 33961781]; SPDEF (IntAct/BioGRID) [PMID 26186194, 28514442, 33961781]; STK16 (IntAct/BioGRID) [PMID 28514442, 33961781]; TNPO1 (BioGRID) [PMID 35271311]; TRAF1 (IntAct/BioGRID) [PMID 25416956]; UNC119 (IntAct/BioGRID) [PMID 26186194, 28514442, 33961781]; XPO1 (BioGRID) [PMID 26673895]; YTHDC1 (BioGRID) [PMID 34048709].
MACIR interacts with YWHAB (IntAct/BioGRID) [PMID 28514442, 33961781, 35271311, 36931259]; YWHAE (IntAct/BioGRID) [PMID 35271311, 36931259]; YWHAG (IntAct/BioGRID) [PMID 28514442, 32814053, 33961781, 36931259]; YWHAH (IntAct/BioGRID) [PMID 28514442, 33961781, 35271311, 36931259]; YWHAQ (IntAct/BioGRID) [PMID 28514442, 33961781, 36931259]; YWHAZ (IntAct/BioGRID) [PMID 28514442, 33961781, 35271311].